Organism: Caenorhabditis elegans
Source: Gene Ontology annotations
Aspect: molecular function
Evidence codes: IEA electronic annotation

Genes annotated directly (2):
- hpd-1 (4-hydroxyphenylpyruvate dioxygenase): enables, IEA
- C31H2.4 (Putative protein C31H2.4): enables, IEA

Further genes annotated to more specific terms (13):
- bcmo-1 (Beta,beta-carotene 9',10'-oxygenase)
- bcmo-2 (Beta,beta-carotene 9',10'-oxygenase)
- C54E4.5 (Inositol oxygenase)
- cdo-1 (Cysteine dioxygenase 1)
- ethe-1 (Metallo-beta-lactamase domain-containing protein)
- F42F12.4 (Acireductone dioxygenase)
- F49E10.2 (Carotenoid oxygenase)
- haao-1 (3-hydroxyanthranilate 3,4-dioxygenase)
- hgo-1 (Homogentisate 1,2-dioxygenase)
- K07E1.1 (putative inactive acireductone dioxygenase 2)
- T01D1.4 (1,2-dihydroxy-3-keto-5-methylthiopentene dioxygenase homolog;putative inactive acireductone dioxygenase 1)
- tdo-2 (Tryptophan 2,3-dioxygenase)
- Y50D4C.6 (Cysteine dioxygenase)

GO term: oxidoreductase activity, acting on single donors with incorporation of molecular oxygen
Catalysis of an oxidation-reduction (redox) reaction in which hydrogen or electrons are transferred from one donor, and molecular oxygen is incorporated into a donor.
Identifier: GO:0016701
Parent terms: is a oxidoreductase activity
Child terms with annotated genes: oxidoreductase activity, acting on single donors with incorporation of molecular oxygen, incorporation of two atoms of oxygen (14); inositol oxygenase activity (1)
